Organism: Homo sapiens
Source: Probes & Drugs

Targets (6):
- APH1A (aph-1A gamma-secretase subunit): cellular pActivity 6.7
- APH1B (aph-1B gamma-secretase subunit): cellular pActivity 6.7
- NCSTN (nicastrin): cellular pActivity 6.7
- PSEN1 (presenilin 1): cellular pActivity 6.7
- PSEN2 (presenilin 2): cellular pActivity 6.7
- PSENEN (presenilin enhancer, gamma-secretase subunit): cellular pActivity 6.7

Compound: JNJ-40418677
